Organism: Macaca mulatta
Source: Gene Ontology annotations
Aspect: biological process
Evidence codes: IBA biological aspect of ancestor; IEA electronic annotation; ISS sequence or structural similarity

Genes annotated directly (3):
- MOG (myelin oligodendrocyte glycoprotein): involved in, IEA; IBA
- THY1 (Thy-1 cell surface antigen): involved in, ISS
- MALT1 (MALT1 paracaspase): involved in, IEA; IBA

Genes annotated directly: involved in, IBA (26):
BTNL8, PRAM1, ICOSLG, TEC, BTN1A1, CD276, ITK, CD247, HHLA2, LAT, CD28, THEMIS2, CTLA4, SIVA1, ERMAP, PTPN22, LOC723030, BTK, VTCN1, FYB1, CLEC2D, CLEC2B, BTN3A3, LOC106996466, CLEC2A,
A0A1D5QFT2

Genes annotated directly: involved in, IEA (34):
GATA3 BCL10 EIF2B5 LCK SPPL3 EIF2B4 CD3G PDE4B FYN CD3E RC3H1 EIF2B3 TRAF6 EIF2B2 TNFRSF21 EIF2B1 CD3D PTPRC PRKD2 RC3H2 LCP2 KHDRBS1 ZAP70 RNF31 RBCK1
SLC39A6 LIME1 PDE4D CD4 ZC3H12A WNK1 UBE2N NXPE3 FCHO1

Genes annotated directly: involved in, IBA; IEA (6):
CD8A, DENND1B, THEMIS, FYB2, SKAP1, LOC697527

GO term: T cell receptor signaling pathway
The series of molecular signals initiated by the cross-linking of an antigen receptor on a T cell.
Identifier: GO:0050852
Synonyms: T lymphocyte receptor signaling pathway; T lymphocyte receptor signalling pathway; T-cell receptor signaling pathway; T-cell receptor signalling pathway; T-lymphocyte receptor signaling pathway; T-lymphocyte receptor signalling pathway
Parent terms: is a antigen receptor-mediated signaling pathway
